# T-helper 2 cell - Lymph Node

Organism: Homo sapiens
Source: Enrichr library HuBMAP ASCTplusB augmented 2022
Set type: marker genes of a cell type
Resource: https://hubmapconsortium.github.io/ccf-asct-reporter/

Genes (108):
TRBV4-2, TRBV12-3, SIRPG, CD40LG, TRAV12-2, TRAV17, GATA3, TRBV7-8, IL2RG, TRAC, TRAV12-3, CD5, TRAV3, TRAV20, CD3D, TRAV22, TRBV6-1, TRAV8-6, TRBC1, TRBV5-6, TRBV29-1, IL7R, IL2RB, TRAV38-2DV8, SH2D1A,
CXCR3, PRF1, TRBV10-3, TRBV7-2, GIMAP7, TRAV26-1, TRDV1, TRBV7-3, EMP3, TRBV27, ID2, TRBV11-3, TRBV2, FASLG, TRBV9, TRAV13-2, TRBV5-1, TRAV25, TRAV16, TNFSF8, CD28, CCR4, TRAV14DV4, TRBV6-2, TRAV9-2,
TRAV8-3, CXCR4, TRAV5, TRBV11-1, TRAV23DV6, CTLA4, TRBV21-1, CD3E, TRAV2, TRBV3-1, SLA, TRAV35, TRAV4, TCF7, STAT4, THEMIS, CD8A, TRBV20-1, TRBV18, CD3G, MFNG, CCR7, TRBV7-6, TRAV8-1, FYN,
TRAT1, UBASH3A, CD4, TRBV7-9, GPR171, TRAV41, TRAV27, TRAV29DV5, SLAMF1, TRAV19, IL10RA, TRAV6, TRAV8-2, KLRG1, RUNX3, CD2, LAT, PTGDR2, TRBV5-4, TRAV36DV7, TRAV1-2, TRBV19, TRAV38-1, TRAV12-1, TRAV13-1,
CASP1, TRAV21, ICOS, LTB, TRBV6-5, CD96, TRBV6-6, TRAV8-4
